# Cronkhite-Canada disease

Organism: Homo sapiens
Source: Enrichr library Rare Diseases AutoRIF Gene Lists
Set type: genes associated with a disease
Resource: https://amp.pharm.mssm.edu/geneshot/

Genes (18):
- BCR (BCR activator of RhoGEF and GTPase)
- C3 (complement C3)
- CCS (copper chaperone for superoxide dismutase)
- CEACAM5 (CEA cell adhesion molecule 5)
- CGA (glycoprotein hormones, alpha polypeptide)
- ERBB2 (erb-b2 receptor tyrosine kinase 2)
- FAP (fibroblast activation protein alpha)
- GAN (gigaxonin)
- GRP (gastrin releasing peptide)
- HBA1 (hemoglobin subunit alpha 1)
- HP (haptoglobin)
- ITCH (itchy E3 ubiquitin protein ligase)
- LAT (linker for activation of T cells)
- NODAL (nodal growth differentiation factor)
- PRKDC (protein kinase, DNA-activated, catalytic subunit)
- PTEN (phosphatase and tensin homolog)
- TF (transferrin)
- TNF (tumor necrosis factor)
